Organism: Rattus norvegicus
Source: miEAA, GO Annotations indirect mature

microRNAs (2):
rno-miR-9a-3p, rno-miR-1-3p

microRNA set: response to pH (GO:0009268)
